Transcription factor: NAC010 (AT1G28470) (part 1 of 5)
Species: Arabidopsis thaliana
Database: AGRIS AtRegNet

DAP-seq targets, PMID 27203113 (14128):
2-Cys Prx B, 3BETAHSD/D1, 3BETAHSD/D2, 3xHMG-box1, 3xHMG-box2, 4CL3, 4CL5, 4CL8, 5PTase12, A/N-InvB, A/N-InvF, A7, AACT1, AAE12, AAE15, AAE17, AAE18, AAE2, AAE3, AAK6, AAO2, AAO3, AAP2, AAP3, AAP4,
AAP5, AAP6, AAPT1, AARE, AAT, AAT1, AATP1, ABAP1, ABC1, ABC4, ABCA1, ABCA10, ABCA11, ABCA12, ABCA2, ABCA3, ABCA4, ABCA5, ABCA6, ABCA7, ABCA8, ABCA9, ABCB1, ABCB11, ABCB12,
ABCB13, ABCB14, ABCB17, ABCB19, ABCB2, ABCB20, ABCB21, ABCB27, ABCB3, ABCB4, ABCB5, ABCB7, ABCB9, ABCC10, ABCC11, ABCC12, ABCC13, ABCC14, ABCC2, ABCC3, ABCC4, ABCC6, ABCD1, ABCD2, ABCE2,
ABCE3, ABCF2, ABCF3, ABCG1, ABCG10, ABCG11, ABCG12, ABCG13, ABCG14, ABCG15, ABCG16, ABCG17, ABCG18, ABCG19, ABCG2, ABCG21, ABCG22, ABCG23, ABCG26, ABCG27, ABCG28, ABCG29, ABCG3, ABCG30, ABCG31,
ABCG33, ABCG35, ABCG37, ABCG38, ABCG39, ABCG4, ABCG40, ABCG41, ABCG42, ABCG43, ABCG6, ABCG8, ABCG9, ABCI1, ABCI12, ABCI14, ABCI15, ABCI16, ABCI19, ABCI20, ABCI8, ABCI9, ABF3, ABI1, ABI3,
ABI5, ABIL1, ABIL3, ABO5, ABO6, ABR1, ABS2, ACA10, ACA2, ACA7, ACA8, ACA9, ACAT2, ACBP1, ACBP2, ACBP3, ACBP5, ACC1, ACD5, ACHT3, ACL, ACL5, ACLA-1, ACLB-1, ACLB-2,
ACO2, ACOS5, ACP1, ACR3, ACR5, ACR6, ACR7, ACR8, ACS, ACS11, ACS2, ACS4, ACS5, ACS7, ACS8, ACS9, ACT11, ACT12, ACT4, ACT7, ACT9, ACX1, ACYB-2, ADC2, ADCL,
ADF2, ADF4, ADF5, ADF9, ADG1, ADK, ADK1, ADL6, ADNT1, ADPG1, ADR1, ADR1-L3, ADS1, ADS4, ADT5, AE7, AFB2, AFB5, AFH1, AFH14, AFO, AFP3, AGAL2, AGB1, AGC1.5,
AGC1.7, AGC2-1, AGD5, AGD8, AGF1, AGG2, AGK2, AGL101, AGL103, AGL105, AGL12, AGL18, AGL20, AGL21, AGL23, AGL28, AGL38, AGL41, AGL43, AGL50, AGL51, AGL52, AGL55, AGL56, AGL6,
AGL67, AGL78, AGL82, AGL83, AGL86, AGL89, AGL92, AGL94, AGL95, AGL97, AGL99, AGO1, AGO10, AGO2, AGO3, AGO4, AGO5, AGO7, AGO9, AGP1, AGP14, AGP16, AGP18, AGP19, AGP2,
AGP20, AGP21, AGP22, AGP24, AGP27, AGP3, AGP31, AGP40, AGP41, AGP5, AGP6, AGP9, AGT, AGT2, AGT3, AHG11, AHL18, AHL20, AHP2, AHP3, AIB, AIG1, AIG2, AIL5, AIM1,
AIR12, AIR3, AIR9, AIRP1, AIRP2, AK-HSDH I, AK-HSDH II, AKN2, AKR2B, AKR4C10, AKR4C11, AKR4C8, AL1, AL2, AL7, ALA1, ALA2, ALA3, ALB3, ALB4, ALDH11A3, ALDH22A1, ALDH2B4, ALDH3F1, ALDH3H1,
ALDH6B2, ALDH7B4, ALE1, ALE2, ALF5, ALMT1, ALMT6, ALMT9, ALN, ALPHA DOX2, alpha-ADR, ALPHA-SNAP1, ALS3, ALY1, ALY3, AME3, AMR1, AMSH3, AMT1;1, AMT1;2, AMT1;3, AMT1;4, AMT1;5, AMT2, AMY1,
AMY2, AMY3, ANAC026, ANAC087, ANK, ANN5, ANNAT1, ANNAT2, ANNAT3, ANNAT4, ANNAT7, ANT, ANX1, ANX2, AO, AO1, AO4, AOC1, AOC4, AOP3, AOR, AOS, AOX1A, AOX1B, AOX1C,
AOX2, AP1, AP2, AP4.3A, APC1, APC4, APD2, APD4, APG2, APG3, APG5, APG9, APK1A, APK2A, APK2B, APL, APL3, APPB1, APPR6, APR1, APR2, APRL5, APRR2, APRR4, APRR8,
APS2, APS3, APS4, APT3, APT4, APT5, APTX, APX3, APX5, APX6, APY1, APY2, AR781, ARA-2, ARA12, ARA4, ARAB-1, ARABIDILLO-1, ARABIDILLO-2, ARAC1, ARAC5, ARAD1, ARAD2, ARASP, ARC6,
ARCK1, ARD3, ARD4, ARF1, ARF10, ARF11, ARF16, ARF18, ARF23, ARF4, ARF6, ARF9, ARFA1D, ARFA1E, ARFA1F, ARFB1B, ARFB1C, ARFD1B, ARG1, ARGAH1, ARGOS, ARI10, ARI11, ARI12, ARI13,
ARI14, ARI16, ARI5, ARI6, ARI8, ARI9, ARK2, ARK3, ARL2, ARLA1B, ARO1, ARO3, ARO4, ARP, ARP2, ARP6, ARP7, ARP8, ARP9, ARPC1A, ARPC1B, arpc2b, ARPC3, ARPC4, ARR11,
ARR4, ARR7, ArRABA1h, ARV1, ARV2, AS2, ASA1, ASAT1, ASE1, ASE2, ASE3, ASG1, ASG5, ASG8, ASHH1, ASHH3, ASHR2, ASL1, ASL9, ASML2, ASN3, ASP3, ASP4, ASPG1, ASPGA1,
AST56, AST91, ASY2, ASY3, AT-HSFA5, AT-HSFB2B, AT-IE, AT1G01080, AT1G01100, AT1G01130, AT1G01150, AT1G01180, AT1G01240, AT1G01260, AT1G01270, AT1G01305, AT1G01320, AT1G01390, AT1G01400, AT1G01440, AT1G01450, AT1G01453, AT1G01471, AT1G01630, AT1G01660,
AT1G01725, AT1G01970, AT1G01980, AT1G02020, AT1G02070, AT1G02080, AT1G02300, AT1G02330, AT1G02391, AT1G02460, AT1G02470, AT1G02540, AT1G02570, AT1G02575, AT1G02590, AT1G02600, AT1G02630, AT1G02650, AT1G02670, AT1G02700, AT1G02770, AT1G02830, AT1G02990, AT1G03010, AT1G03020,
AT1G03050, AT1G03070, AT1G03103, AT1G03106, AT1G03230, AT1G03260, AT1G03290, AT1G03390, AT1G03440, AT1G03502, AT1G03515, AT1G03520, AT1G03580, AT1G03610, AT1G03620, AT1G03640, AT1G03660, AT1G03670, AT1G03710, AT1G03760, AT1G03830, AT1G03920, AT1G03935, AT1G03940, AT1G03990,
AT1G04140, AT1G04230, AT1G04280, AT1G04290, AT1G04295, AT1G04350, AT1G04360, AT1G04380, AT1G04390, AT1G04457, AT1G04470, AT1G04500, AT1G04555, AT1G04570, AT1G04645, AT1G04650, AT1G04670, AT1G04680, AT1G04700, AT1G04778, AT1G04810, AT1G04890, AT1G04900, AT1G04910, AT1G04990,
AT1G05020, AT1G05030, AT1G05040, AT1G05080, AT1G05170, AT1G05205, AT1G05220, AT1G05240, AT1G05270, AT1G05320, AT1G05350, AT1G05370, AT1G05410, AT1G05510, AT1G05540, AT1G05562, AT1G05577, AT1G05615, AT1G05670, AT1G05675, AT1G05700, AT1G05710, AT1G05720, AT1G05740, AT1G05785,
AT1G05840, AT1G05860, AT1G05870, AT1G05894, AT1G05920, AT1G05925, AT1G05930, AT1G05960, AT1G05990, AT1G06000, AT1G06020, AT1G06090, AT1G06100, AT1G06148, AT1G06170, AT1G06270, AT1G06330, AT1G06340, AT1G06380, AT1G06420, AT1G06440, AT1G06470, AT1G06550, AT1G06560, AT1G06580,
AT1G06590, AT1G06640, AT1G06645, AT1G06650, AT1G06700, AT1G06720, AT1G06750, AT1G06860, AT1G06890, AT1G06900, AT1G06930, AT1G07030, AT1G07050, AT1G07120, AT1G07160, AT1G07190, AT1G07200, AT1G07270, AT1G07280, AT1G07440, AT1G07460, AT1G07476, AT1G07500, AT1G07550, AT1G07560,
AT1G07615, AT1G07650, AT1G07702, AT1G07710, AT1G07840, AT1G07850, AT1G07860, AT1G07870, AT1G07901, AT1G07920, AT1G08035, AT1G08040, AT1G08110, AT1G08120, AT1G08125, AT1G08160, AT1G08170, AT1G08230, AT1G08310, AT1G08315, AT1G08530, AT1G08760, AT1G08790, AT1G08800, AT1G08845,
AT1G08890, AT1G08910, AT1G09010, AT1G09040, AT1G09050, AT1G09060, AT1G09110, AT1G09160, AT1G09170, AT1G09176, AT1G09195, AT1G09250, AT1G09300, AT1G09370, AT1G09400, AT1G09410, AT1G09421, AT1G09440, AT1G09510, AT1G09520, AT1G09575, AT1G09580, AT1G09600, AT1G09640, AT1G09660,
AT1G09690, AT1G09730, AT1G09750, AT1G09800, AT1G09812, AT1G09820, AT1G09870, AT1G09880, AT1G09890, AT1G09920, AT1G09932, AT1G09935, AT1G09980, AT1G10040, AT1G10050, AT1G10095, AT1G10140, AT1G10150, AT1G10160, AT1G10190, AT1G10220, AT1G10300, AT1G10330, AT1G10340, AT1G10350,
AT1G10385, AT1G10400, AT1G10455, AT1G10530, AT1G10585, AT1G10610, AT1G10640, AT1G10650, AT1G10690, AT1G10705, AT1G10717, AT1G10720, AT1G10730, AT1G10750, AT1G10770, AT1G10790, AT1G10800, AT1G10880, AT1G10890, AT1G11040, AT1G11050, AT1G11060, AT1G11070, AT1G11090, AT1G11100,
AT1G11110, AT1G11120, AT1G11145, AT1G11170, AT1G11185, AT1G11210, AT1G11230, AT1G11265, AT1G11300, AT1G11320, AT1G11330, AT1G11340, AT1G11362, AT1G11440, AT1G11482, AT1G11500, AT1G11572, AT1G11592, AT1G11608, AT1G11620, AT1G11660, AT1G11690, AT1G11700, AT1G11740, AT1G11765,
AT1G11800, AT1G11810, AT1G11820, AT1G11850, AT1G11860, AT1G11880, AT1G11900, AT1G11915, AT1G11920, AT1G11930, AT1G11940, AT1G11960, AT1G11970, AT1G11990, AT1G12020, AT1G12030, AT1G12050, AT1G12080, AT1G12100, AT1G12120, AT1G12130, AT1G12170, AT1G12180, AT1G12211, AT1G12230,
AT1G12244, AT1G12250, AT1G12320, AT1G12380, AT1G12390, AT1G12423, AT1G12450, AT1G12470, AT1G12500, AT1G12540, AT1G12590, AT1G12600, AT1G12730, AT1G12760, AT1G12790, AT1G12850, AT1G12855, AT1G12870, AT1G12890, AT1G12938, AT1G12960, AT1G12990, AT1G13000, AT1G13010, AT1G13030,
AT1G13040, AT1G13050, AT1G13130, AT1G13145, AT1G13160, AT1G13195, AT1G13200, AT1G13310, AT1G13340, AT1G13360, AT1G13370, AT1G13380, AT1G13410, AT1G13470, AT1G13480, AT1G13485, AT1G13490, AT1G13500, AT1G13520, AT1G13570, AT1G13605, AT1G13609, AT1G13630, AT1G13640, AT1G13670,
AT1G13820, AT1G13850, AT1G13920, AT1G13930, AT1G13970, AT1G13990, AT1G14040, AT1G14070, AT1G14090, AT1G14120, AT1G14160, AT1G14170, AT1G14200, AT1G14210, AT1G14220, AT1G14240, AT1G14250, AT1G14260, AT1G14270, AT1G14300, AT1G14340, AT1G14345, AT1G14390, AT1G14500, AT1G14580,
AT1G14590, AT1G14640, AT1G14650, AT1G14686, AT1G14688, AT1G14710, AT1G14770, AT1G14780, AT1G14890, AT1G14910, AT1G14940, AT1G14950, AT1G14970, AT1G15190, AT1G15240, AT1G15270, AT1G15280, AT1G15290, AT1G15385, AT1G15410, AT1G15560, AT1G15630, AT1G15670, AT1G15680, AT1G15710,
AT1G15730, AT1G15740, AT1G15760, AT1G15770, AT1G15772, AT1G15790, AT1G15800, AT1G15850, AT1G15860, AT1G15970, AT1G16022, AT1G16170, AT1G16210, AT1G16225, AT1G16270, AT1G16290, AT1G16320, AT1G16350, AT1G16360, AT1G16480, AT1G16500, AT1G16515, AT1G16520, AT1G16560, AT1G16600,
AT1G16650, AT1G16680, AT1G16705, AT1G16740, AT1G16750, AT1G16760, AT1G16770, AT1G16800, AT1G16810, AT1G16830, AT1G16858, AT1G16860, AT1G16905, AT1G16940, AT1G16950, AT1G16960, AT1G17010, AT1G17030, AT1G17130, AT1G17160, AT1G17200, AT1G17270, AT1G17277, AT1G17300, AT1G17340,
AT1G17345, AT1G17360, AT1G17400, AT1G17410, AT1G17430, AT1G17490, AT1G17495, AT1G17500, AT1G17620, AT1G17680, AT1G17744, AT1G17780, AT1G17850, AT1G17910, AT1G18060, AT1G18120, AT1G18130, AT1G18191, AT1G18210, AT1G18265, AT1G18270, AT1G18340, AT1G18360, AT1G18382, AT1G18390,
AT1G18410, AT1G18460, AT1G18470, AT1G18485, AT1G18540, AT1G18550, AT1G18720, AT1G18810, AT1G18910, AT1G18960, AT1G18990, AT1G19020, AT1G19025, AT1G19030, AT1G19040, AT1G19110, AT1G19160, AT1G19170, AT1G19200, AT1G19240, AT1G19260, AT1G19320, AT1G19340, AT1G19390, AT1G19400,
AT1G19410, AT1G19485, AT1G19540, AT1G19560, AT1G19600, AT1G19650, AT1G19690, AT1G19810, AT1G19830, AT1G19835, AT1G19840, AT1G19900, AT1G19970, AT1G19990, AT1G20030, AT1G20070, AT1G20100, AT1G20120, AT1G20130, AT1G20132, AT1G20180, AT1G20210, AT1G20240, AT1G20250, AT1G20270,
AT1G20280, AT1G20290, AT1G20310, AT1G20320, AT1G20360, AT1G20400, AT1G20430, AT1G20490, AT1G20500, AT1G20530, AT1G20540, AT1G20550, AT1G20570, AT1G20590, AT1G20690, AT1G20720, AT1G20735, AT1G20740, AT1G20750, AT1G20790, AT1G20795, AT1G20810, AT1G20823, AT1G20870, AT1G20920,
AT1G20925, AT1G21000, AT1G21050, AT1G21070, AT1G21090, AT1G21140, AT1G21220, AT1G21245, AT1G21260, AT1G21290, AT1G21320, AT1G21330, AT1G21340, AT1G21380, AT1G21400, AT1G21470, AT1G21475, AT1G21480, AT1G21500, AT1G21510, AT1G21520, AT1G21525, AT1G21528, AT1G21529, AT1G21530,
AT1G21540, AT1G21560, AT1G21580, AT1G21651, AT1G21660, AT1G21670, AT1G21730, AT1G21738, AT1G21780, AT1G21810, AT1G21920, AT1G21925, AT1G21930, AT1G21950, AT1G21975, AT1G22030, AT1G22060, AT1G22065, AT1G22067, AT1G22080, AT1G22100, AT1G22160, AT1G22170, AT1G22200, AT1G22230,
AT1G22270, AT1G22290, AT1G22350, AT1G22410, AT1G22420, AT1G22430, AT1G22460, AT1G22470, AT1G22480, AT1G22490, AT1G22570, AT1G22580, AT1G22600, AT1G22610, AT1G22651, AT1G22670, AT1G22700, AT1G22810, AT1G22860, AT1G22890, AT1G22910, AT1G22960, AT1G23000, AT1G23030, AT1G23037,
AT1G23040, AT1G23050, AT1G23052, AT1G23130, AT1G23140, AT1G23149, AT1G23150, AT1G23170, AT1G23180, AT1G23200, AT1G23201, AT1G23205, AT1G23230, AT1G23240, AT1G23250, AT1G23270, AT1G23350, AT1G23390, AT1G23410, AT1G23450, AT1G23500, AT1G23510, AT1G23520, AT1G23530, AT1G23560,
AT1G23570, AT1G23600, AT1G23620, AT1G23690, AT1G23710, AT1G23770, AT1G23780, AT1G23790, AT1G23810, AT1G23830, AT1G23840, AT1G23880, AT1G23950, AT1G24000, AT1G24010, AT1G24030, AT1G24060, AT1G24095, AT1G24110, AT1G24140, AT1G24148, AT1G24160, AT1G24200, AT1G24210, AT1G24212,
AT1G24220, AT1G24230, AT1G24250, AT1G24267, AT1G24270, AT1G24290, AT1G24310, AT1G24320, AT1G24330, AT1G24388, AT1G24420, AT1G24430, AT1G24485, AT1G24510, AT1G24570, AT1G24575, AT1G24580, AT1G24600, AT1G24610, AT1G24640, AT1G24657, AT1G24733, AT1G25240, AT1G25275, AT1G25300,
AT1G25320, AT1G25370, AT1G25390, AT1G25460, AT1G25480, AT1G25520, AT1G25530, AT1G25550, AT1G25570, AT1G26130, AT1G26140, AT1G26180, AT1G26190, AT1G26200, AT1G26270, AT1G26290, AT1G26320, AT1G26380, AT1G26390, AT1G26410, AT1G26420, AT1G26450, AT1G26500, AT1G26510, AT1G26520,
AT1G26540, AT1G26620, AT1G26640, AT1G26660, AT1G26665, AT1G26680, AT1G26690, AT1G26710, AT1G26720, AT1G26730, AT1G26790, AT1G26795, AT1G26800, AT1G26850, AT1G26860, AT1G26890, AT1G26911, AT1G26920, AT1G26921, AT1G26970, AT1G27000, AT1G27008, AT1G27040, AT1G27050, AT1G27060,
AT1G27090, AT1G27100, AT1G27110, AT1G27150, AT1G27160, AT1G27170, AT1G27190, AT1G27213, AT1G27220, AT1G27260, AT1G27270, AT1G27285, AT1G27290, AT1G27300, AT1G27461, AT1G27480, AT1G27570, AT1G27590, AT1G27595, AT1G27660, AT1G27670, AT1G27690, AT1G27710, AT1G27752, AT1G27850,
AT1G27860, AT1G27890, AT1G27900, AT1G27930, AT1G27990, AT1G28000, AT1G28020, AT1G28030, AT1G28040, AT1G28070, AT1G28080, AT1G28090, AT1G28100, AT1G28120, AT1G28150, AT1G28180, AT1G28190, AT1G28240, AT1G28250, AT1G28260, AT1G28281, AT1G28310, AT1G28323, AT1G28327, AT1G28350,
AT1G28390, AT1G28570, AT1G28610, AT1G28620, AT1G28630, AT1G28640, AT1G28650, AT1G28660, AT1G28680, AT1G28685, AT1G28690, AT1G28695, AT1G28700, AT1G28720, AT1G28920, AT1G29010, AT1G29020, AT1G29025, AT1G29060, AT1G29070, AT1G29080, AT1G29090, AT1G29100, AT1G29140, AT1G29160,
AT1G29200, AT1G29220, AT1G29240, AT1G29290, AT1G29310, AT1G29320, AT1G29418, AT1G29420, AT1G29450, AT1G29460, AT1G29465, AT1G29470, AT1G29475, AT1G29480, AT1G29490, AT1G29500, AT1G29520, AT1G29560, AT1G29580, AT1G29600, AT1G29640, AT1G29660, AT1G29670, AT1G29680, AT1G29700,
AT1G29715, AT1G29720, AT1G29740, AT1G29770, AT1G29785, AT1G29790, AT1G29800, AT1G29840, AT1G29850, AT1G29870, AT1G30020, AT1G30050, AT1G30080, AT1G30090, AT1G30130, AT1G30160, AT1G30190, AT1G30200, AT1G30250, AT1G30280, AT1G30282, AT1G30290, AT1G30300, AT1G30310, AT1G30320,
AT1G30340, AT1G30350, AT1G30440, AT1G30455, AT1G30475, AT1G30590, AT1G30600, AT1G30630, AT1G30660, AT1G30670, AT1G30680, AT1G30690, AT1G30700, AT1G30710, AT1G30750, AT1G30755, AT1G30760, AT1G30780, AT1G30790, AT1G30795, AT1G30814, AT1G30820, AT1G30830, AT1G30845, AT1G30860,
AT1G30910, AT1G30920, AT1G30925, AT1G30930, AT1G30935, AT1G30940, AT1G30945, AT1G31080, AT1G31093, AT1G31100, AT1G31130, AT1G31150, AT1G31163, AT1G31220, AT1G31245, AT1G31250, AT1G31300, AT1G31310, AT1G31319, AT1G31370, AT1G31390, AT1G31450, AT1G31485, AT1G31490, AT1G31520,
AT1G31530, AT1G31550, AT1G31670, AT1G31690, AT1G31710, AT1G31720, AT1G31730, AT1G31760, AT1G31772, AT1G31780, AT1G31790, AT1G31870, AT1G31920, AT1G31935, AT1G31940, AT1G31950, AT1G31960, AT1G31983, AT1G31990, AT1G32030, AT1G32090, AT1G32120, AT1G32160, AT1G32172, AT1G32190,
AT1G32250, AT1G32360, AT1G32375, AT1G32385, AT1G32415, AT1G32430, AT1G32470, AT1G32530, AT1G32570, AT1G32580, AT1G32600, AT1G32650, AT1G32680, AT1G32700, AT1G32710, AT1G32740, AT1G32780, AT1G32810, AT1G32820, AT1G32860, AT1G32880, AT1G32890, AT1G32910, AT1G32920, AT1G32970,
AT1G32975, AT1G32980, AT1G33020, AT1G33030, AT1G33050, AT1G33055, AT1G33070, AT1G33100, AT1G33120, AT1G33160, AT1G33190, AT1G33220, AT1G33230, AT1G33250, AT1G33265, AT1G33290, AT1G33350, AT1G33360, AT1G33380, AT1G33430, AT1G33440, AT1G33470, AT1G33475, AT1G33490, AT1G33500,
AT1G33530, AT1G33590, AT1G33600, AT1G33610, AT1G33670, AT1G33680, AT1G33700, AT1G33710, AT1G33740, AT1G33750, AT1G33780, AT1G33810, AT1G33813, AT1G33820, AT1G33840, AT1G33855, AT1G33925, AT1G33930, AT1G33950, AT1G33970, AT1G34030, AT1G34046, AT1G34050, AT1G34060, AT1G34070,
AT1G34095, AT1G34100, AT1G34110, AT1G34160, AT1G34220, AT1G34320, AT1G34350, AT1G34360, AT1G34392, AT1G34405, AT1G34420, AT1G34470, AT1G34490, AT1G34500, AT1G34520, AT1G34530, AT1G34570, AT1G34575, AT1G34580, AT1G34590, AT1G34660, AT1G34680, AT1G34842, AT1G35050, AT1G35110,
AT1G35115, AT1G35120, AT1G35180, AT1G35200, AT1G35320, AT1G35330, AT1G35340, AT1G35350, AT1G35360, AT1G35370, AT1G35375, AT1G35390, AT1G35420, AT1G35430, AT1G35465, AT1G35510, AT1G35535, AT1G35590, AT1G35625, AT1G35630, AT1G35660, AT1G35760, AT1G35780, AT1G35820, AT1G35870,
AT1G35880, AT1G35920, AT1G35980, AT1G36010, AT1G36060, AT1G36070, AT1G36095, AT1G36105, AT1G36110, AT1G36140, AT1G36210, AT1G36230, AT1G36270, AT1G36320, AT1G36330, AT1G36380, AT1G36420, AT1G36440, AT1G36495, AT1G36550, AT1G36622, AT1G36630, AT1G36640, AT1G36720, AT1G36730,
AT1G36732, AT1G36750, AT1G36770, AT1G36880, AT1G36927, AT1G36975, AT1G36980, AT1G36990, AT1G37000, AT1G37007, AT1G37010, AT1G37030, AT1G37040, AT1G37057, AT1G37080, AT1G37090, AT1G37113, AT1G37120, AT1G37160, AT1G37603, AT1G37999, AT1G38131, AT1G38185, AT1G38430, AT1G38450,
AT1G40470, AT1G41720, AT1G41730, AT1G41760, AT1G41770, AT1G41803, AT1G41820, AT1G41880, AT1G41930, AT1G42120, AT1G42230, AT1G42240, AT1G42300, AT1G42350, AT1G42430, AT1G42450, AT1G42470, AT1G42480, AT1G42490, AT1G42698, AT1G42700, AT1G42703, AT1G42924, AT1G42960, AT1G42980,
AT1G43000, AT1G43010, AT1G43020, AT1G43030, AT1G43040, AT1G43140, AT1G43145, AT1G43150, AT1G43180, AT1G43250, AT1G43270, AT1G43444, AT1G43575, AT1G43580, AT1G43600, AT1G43610, AT1G43630, AT1G43675, AT1G43724, AT1G43770, AT1G43775, AT1G43781, AT1G43785, AT1G43835, AT1G43883,
AT1G43886, AT1G43895, AT1G43900, AT1G43910, AT1G43997, AT1G44020, AT1G44080, AT1G44094, AT1G44120, AT1G44125, AT1G44130, AT1G44180, AT1G44414, AT1G44478, AT1G44542, AT1G44707, AT1G44760, AT1G44830, AT1G44890, AT1G44920, AT1G44960, AT1G44970, AT1G45015, AT1G45020, AT1G45063,
AT1G45140, AT1G45150, AT1G45207, AT1G45231, AT1G45234, AT1G45238, AT1G45248, AT1G45545, AT1G45688, AT1G45760, AT1G46192, AT1G46552, AT1G46840, AT1G46912, AT1G46984, AT1G47265, AT1G47310, AT1G47400, AT1G47465, AT1G47480, AT1G47485, AT1G47495, AT1G47520, AT1G47530, AT1G47565,
AT1G47570, AT1G47578, AT1G47610, AT1G47625, AT1G47660, AT1G47670, AT1G47680, AT1G47770, AT1G47780, AT1G47940, AT1G48060, AT1G48070, AT1G48080, AT1G48090, AT1G48180, AT1G48220, AT1G48230, AT1G48250, AT1G48400, AT1G48405, AT1G48440, AT1G48450, AT1G48490, AT1G48510, AT1G48530,
AT1G48598, AT1G48610, AT1G48640, AT1G48670, AT1G48745, AT1G48780, AT1G48810, AT1G48820, AT1G48830, AT1G48870, AT1G48900, AT1G48912, AT1G48953, AT1G48960, AT1G48980, AT1G49010, AT1G49015, AT1G49032, AT1G49050, AT1G49110, AT1G49150, AT1G49170, AT1G49210, AT1G49220, AT1G49250,
AT1G49260, AT1G49280, AT1G49290, AT1G49350, AT1G49390, AT1G49450, AT1G49470, AT1G49475, AT1G49500, AT1G49560, AT1G49570, AT1G49590, AT1G49650, AT1G49730, AT1G49750, AT1G49790, AT1G49830, AT1G49832, AT1G49850, AT1G49870, AT1G49900, AT1G49960, AT1G49975, AT1G49980, AT1G49990,
AT1G50020, AT1G50040, AT1G50070, AT1G50080, AT1G50100, AT1G50120, AT1G50130, AT1G50140, AT1G50180, AT1G50220, AT1G50280, AT1G50330, AT1G50380, AT1G50390, AT1G50450, AT1G50570, AT1G50580, AT1G50590, AT1G50630, AT1G50660, AT1G50670, AT1G50680, AT1G50720, AT1G50732, AT1G50770,
AT1G50790, AT1G50870, AT1G50880, AT1G50930, AT1G50970, AT1G50980, AT1G51000, AT1G51035, AT1G51040, AT1G51055, AT1G51120, AT1G51130, AT1G51175, AT1G51250, AT1G51340, AT1G51350, AT1G51380, AT1G51400, AT1G51410, AT1G51430, AT1G51440, AT1G51480, AT1G51540, AT1G51620, AT1G51645,
AT1G51670, AT1G51730, AT1G51745, AT1G51750, AT1G51790, AT1G51802, AT1G51805, AT1G51810, AT1G51830, AT1G51840, AT1G51860, AT1G51890, AT1G51900, AT1G51910, AT1G51930, AT1G51970, AT1G51990, AT1G52020, AT1G52060, AT1G52085, AT1G52090, AT1G52110, AT1G52140, AT1G52155, AT1G52190,
AT1G52191, AT1G52210, AT1G52220, AT1G52270, AT1G52315, AT1G52320, AT1G52325, AT1G52330, AT1G52342, AT1G52343, AT1G52347, AT1G52390, AT1G52415, AT1G52430, AT1G52440, AT1G52450, AT1G52490, AT1G52540, AT1G52560, AT1G52565, AT1G52610, AT1G52615, AT1G52620, AT1G52660, AT1G52696,
AT1G52750, AT1G52770, AT1G52780, AT1G52800, AT1G52820, AT1G52855, AT1G52857, AT1G52860, AT1G52900, AT1G52910, AT1G52930, AT1G52960, AT1G53010, AT1G53039, AT1G53050, AT1G53060, AT1G53100, AT1G53163, AT1G53180, AT1G53200, AT1G53233, AT1G53285, AT1G53290, AT1G53330, AT1G53370,
AT1G53380, AT1G53430, AT1G53440, AT1G53543, AT1G53550, AT1G53610, AT1G53625, AT1G53630, AT1G53640, AT1G53660, AT1G53705, AT1G53760, AT1G53780, AT1G53785, AT1G53800, AT1G53801, AT1G53820, AT1G53980, AT1G54010, AT1G54035, AT1G54050, AT1G54070, AT1G54120, AT1G54200, AT1G54220,
AT1G54230, AT1G54280, AT1G54300, AT1G54320, AT1G54355, AT1G54440, AT1G54460, AT1G54550, AT1G54600, AT1G54640, AT1G54700, AT1G54720, AT1G54740, AT1G54770, AT1G54790, AT1G54890, AT1G54905, AT1G54955, AT1G55030, AT1G55035, AT1G55040, AT1G55050, AT1G55070, AT1G55152, AT1G55210,
AT1G55220, AT1G55230, AT1G55240, AT1G55265, AT1G55290, AT1G55340, AT1G55380, AT1G55430, AT1G55440, AT1G55450, AT1G55525, AT1G55550, AT1G55604, AT1G55615, AT1G55660, AT1G55675, AT1G55690, AT1G55700, AT1G55760, AT1G55770, AT1G55790, AT1G55805, AT1G55830, AT1G55880, AT1G55928,
AT1G56030, AT1G56040, AT1G56060, AT1G56080, AT1G56090, AT1G56100, AT1G56120, AT1G56130, AT1G56140, AT1G56145, AT1G56150, AT1G56165, AT1G56210, AT1G56220, AT1G56230, AT1G56233, AT1G56242, AT1G56270, AT1G56290, AT1G56300, AT1G56310, AT1G56380, AT1G56390, AT1G56400, AT1G56470,
AT1G56490, AT1G56520, AT1G56540, AT1G56553, AT1G56612, AT1G56620, AT1G56670, AT1G56710, AT1G57550, AT1G57565, AT1G57580, AT1G57590, AT1G57600, AT1G57610, AT1G57650, AT1G57690, AT1G57720, AT1G57730, AT1G57740, AT1G57760, AT1G57765, AT1G57770, AT1G57790, AT1G57810, AT1G57840,
AT1G58007, AT1G58010, AT1G58025, AT1G58040, AT1G58050, AT1G58055, AT1G58060, AT1G58070, AT1G58090, AT1G58120, AT1G58122, AT1G58230, AT1G58242, AT1G58245, AT1G58248, AT1G58280, AT1G58420, AT1G58643, AT1G59453, AT1G59550, AT1G59630, AT1G59660, AT1G59675, AT1G59740, AT1G59800,
AT1G59850, AT1G59860, AT1G59920, AT1G59950, AT1G59970, AT1G60010, AT1G60060, AT1G60075, AT1G60095, AT1G60120, AT1G60150, AT1G60160, AT1G60240, AT1G60300, AT1G60320, AT1G60330, AT1G60380, AT1G60400, AT1G60420, AT1G60460, AT1G60480, AT1G60520, AT1G60525, AT1G60545, AT1G60560,
AT1G60590, AT1G60640, AT1G60680, AT1G60700, AT1G60730, AT1G60750, AT1G60783, AT1G60890, AT1G60900, AT1G60995, AT1G61050, AT1G61095, AT1G61105, AT1G61150, AT1G61255, AT1G61260, AT1G61320, AT1G61330, AT1G61350, AT1G61360, AT1G61390, AT1G61400, AT1G61420, AT1G61440, AT1G61460,
AT1G61470, AT1G61480, AT1G61500, AT1G61540, AT1G61542, AT1G61550, AT1G61575, AT1G61590, AT1G61600, AT1G61610, AT1G61620, AT1G61640, AT1G61650, AT1G61660, AT1G61670, AT1G61688, AT1G61690, AT1G61710, AT1G61740, AT1G61760, AT1G61770, AT1G61790, AT1G61795, AT1G61830, AT1G61850,
AT1G61860, AT1G61880, AT1G61890, AT1G61980, AT1G61990, AT1G62045, AT1G62055, AT1G62075, AT1G62085, AT1G62090, AT1G62095, AT1G62120, AT1G62130, AT1G62170, AT1G62181, AT1G62210, AT1G62214, AT1G62250, AT1G62290, AT1G62301, AT1G62310, AT1G62320, AT1G62333, AT1G62370, AT1G62420,
AT1G62480, AT1G62490, AT1G62500, AT1G62510, AT1G62520, AT1G62530, AT1G62550, AT1G62630, AT1G62660, AT1G62680, AT1G62690, AT1G62695, AT1G62780, AT1G62790, AT1G62820, AT1G62840, AT1G62863, AT1G62870, AT1G62880, AT1G62920, AT1G62935, AT1G62950, AT1G62970, AT1G62981, AT1G63010,
AT1G63055, AT1G63060, AT1G63100, AT1G63140, AT1G63170, AT1G63190, AT1G63200, AT1G63205, AT1G63210, AT1G63220, AT1G63280, AT1G63295, AT1G63300, AT1G63310, AT1G63340, AT1G63410, AT1G63430, AT1G63490, AT1G63520, AT1G63530, AT1G63540, AT1G63550, AT1G63570, AT1G63600, AT1G63610,
AT1G63630, AT1G63720, AT1G63730, AT1G63740, AT1G63750, AT1G63770, AT1G63790, AT1G63810, AT1G63830, AT1G63835, AT1G63850, AT1G63855, AT1G63860, AT1G63870, AT1G63880, AT1G63960, AT1G63980, AT1G64020, AT1G64035, AT1G64065, AT1G64107, AT1G64180, AT1G64210, AT1G64255, AT1G64270,
AT1G64290, AT1G64295, AT1G64320, AT1G64330, AT1G64360, AT1G64385, AT1G64405, AT1G64510, AT1G64530, AT1G64540, AT1G64560, AT1G64572, AT1G64590, AT1G64600, AT1G64610, AT1G64620, AT1G64680, AT1G64800, AT1G64830, AT1G64850, AT1G64880, AT1G64890, AT1G65010, AT1G65070, AT1G65110,
AT1G65120, AT1G65130, AT1G65140, AT1G65150, AT1G65160, AT1G65170, AT1G65200, AT1G65230, AT1G65280, AT1G65342, AT1G65481, AT1G65483, AT1G65484, AT1G65490, AT1G65550, AT1G65560, AT1G65570, AT1G65690, AT1G65780, AT1G65810, AT1G65830, AT1G65870, AT1G65875, AT1G65907, AT1G65920,
AT1G65950, AT1G66010, AT1G66060, AT1G66090, AT1G66110, AT1G66130, AT1G66180, AT1G66190, AT1G66210, AT1G66235, AT1G66250, AT1G66260, AT1G66290, AT1G66300, AT1G66360, AT1G66420, AT1G66430, AT1G66440, AT1G66450, AT1G66460, AT1G66500, AT1G66510, AT1G66660, AT1G66690, AT1G66710,
AT1G66760, AT1G66780, AT1G66800, AT1G66810, AT1G66820, AT1G66830, AT1G66850, AT1G66855, AT1G66860, AT1G66870, AT1G66890, AT1G66920, AT1G66930, AT1G66940, AT1G66990, AT1G67000, AT1G67010, AT1G67020, AT1G67035, AT1G67050, AT1G67130, AT1G67190, AT1G67200, AT1G67240, AT1G67270,
AT1G67300, AT1G67328, AT1G67340, AT1G67365, AT1G67410, AT1G67430, AT1G67455, AT1G67460, AT1G67470, AT1G67480, AT1G67510, AT1G67520, AT1G67540, AT1G67570, AT1G67580, AT1G67590, AT1G67610, AT1G67645, AT1G67650, AT1G67690, AT1G67700, AT1G67820, AT1G67855, AT1G67856, AT1G67900,
AT1G67920, AT1G68110, AT1G68140, AT1G68200, AT1G68220, AT1G68230, AT1G68240, AT1G68250, AT1G68300, AT1G68350, AT1G68410, AT1G68440, AT1G68470, AT1G68490, AT1G68500, AT1G68526, AT1G68552, AT1G68568, AT1G68585, AT1G68620, AT1G68650, AT1G68660, AT1G68670, AT1G68730, AT1G68735,
AT1G68780, AT1G68810, AT1G68820, AT1G68845, AT1G68850, AT1G68905, AT1G68930, AT1G68935, AT1G68940, AT1G68950, AT1G68970, AT1G68980, AT1G69030, AT1G69070, AT1G69090, AT1G69110, AT1G69160, AT1G69210, AT1G69252, AT1G69290, AT1G69340, AT1G69420, AT1G69450, AT1G69460, AT1G69470,
AT1G69480, AT1G69485, AT1G69510, AT1G69523, AT1G69543, AT1G69550, AT1G69570, AT1G69572, AT1G69580, AT1G69590, AT1G69630, AT1G69680, AT1G69730, AT1G69760, AT1G69790, AT1G69818, AT1G69840, AT1G69860, AT1G69890, AT1G69910, AT1G69990, AT1G70000, AT1G70010, AT1G70030, AT1G70040,
AT1G70080, AT1G70100, AT1G70110, AT1G70120, AT1G70130, AT1G70200, AT1G70250, AT1G70270, AT1G70280, AT1G70350, AT1G70360, AT1G70380, AT1G70390, AT1G70400, AT1G70420, AT1G70430, AT1G70480, AT1G70505, AT1G70550, AT1G70570, AT1G70590, AT1G70620, AT1G70630, AT1G70640, AT1G70650,
AT1G70720, AT1G70740, AT1G70750, AT1G70770, AT1G70780, AT1G70782, AT1G70820, AT1G70870, AT1G70880, AT1G70885, AT1G70950, AT1G70960, AT1G70970, AT1G71000, AT1G71015, AT1G71060, AT1G71070, AT1G71140, AT1G71170, AT1G71180, AT1G71300, AT1G71320, AT1G71350, AT1G71360, AT1G71370,
AT1G71410, AT1G71430, AT1G71500, AT1G71680, AT1G71690, AT1G71695, AT1G71710, AT1G71780, AT1G71940, AT1G71950, AT1G71980, AT1G72010, AT1G72100, AT1G72125, AT1G72131, AT1G72140, AT1G72180, AT1G72200, AT1G72220, AT1G72270, AT1G72340, AT1G72410, AT1G72420, AT1G72430, AT1G72460,
AT1G72480, AT1G72490, AT1G72500, AT1G72530, AT1G72540, AT1G72620, AT1G72760, AT1G72780, AT1G72790, AT1G72800, AT1G72810, AT1G72820, AT1G72870, AT1G72890, AT1G72900, AT1G72960, AT1G73020, AT1G73040, AT1G73050, AT1G73130, AT1G73160, AT1G73170, AT1G73180, AT1G73230, AT1G73240,
AT1G73320, AT1G73340, AT1G73350, AT1G73380, AT1G73400, AT1G73470, AT1G73480, AT1G73490, AT1G73600, AT1G73655, AT1G73660, AT1G73710, AT1G73750, AT1G73760, AT1G73810, AT1G73850, AT1G73860, AT1G73875, AT1G73950, AT1G74060, AT1G74140, AT1G74150, AT1G74240, AT1G74290, AT1G74320,
AT1G74330, AT1G74360, AT1G74370, AT1G74390, AT1G74410, AT1G74448, AT1G74458, AT1G74470, AT1G74490, AT1G74640, AT1G74680, AT1G74770, AT1G74820, AT1G74830, AT1G74870, AT1G74910, AT1G74940, AT1G75050, AT1G75060, AT1G75070, AT1G75090, AT1G75160, AT1G75170, AT1G75180, AT1G75190,
AT1G75200, AT1G75210, AT1G75260, AT1G75261, AT1G75290, AT1G75295, AT1G75340, AT1G75360, AT1G75370, AT1G75394, AT1G75420, AT1G75460, AT1G75490, AT1G75510, AT1G75550, AT1G75590, AT1G75600, AT1G75610, AT1G75640, AT1G75670, AT1G75710, AT1G75720, AT1G75730, AT1G75760, AT1G75860
